Transcription factor: AIL6 (AT5G10510)
Species: Arabidopsis thaliana
Database: AGRIS AtRegNet

Confirmed direct targets, PMID 25533953 (8):
- CESA4 (cellulose synthase A4)
- MYB46 (myb domain protein 46)
- IRX6 (COBRA-like extracellular glycosyl-phosphatidyl inositol-anchored protein family)
- KNAT7 (homeobox knotted-like protein)
- IRX3 (Cellulose synthase family protein)
- VND7 (vascular related NAC-domain protein 7)
- REV (Homeobox-leucine zipper family protein / lipid-binding START domain-containing protein)
- MYB83 (myb domain protein 83)
